Regulator (lncRNA or gene): SNHG6 (small nucleolar RNA host gene 6)
Species: Homo sapiens
Database: LncTarD

Positively regulated targets (22):
- BCL2 (BCL2 apoptosis regulator): Non-small cell lung cancer, cell proliferation(+);apoptosis process(-); PMID 32202941
- HIF1A (hypoxia inducible factor 1 subunit alpha): Esophagus squamous cell carcinoma, ceRNA(miR-186-5p), cell proliferation(+);cell migration(+);cell invasion(+); Clear cell renal cell carcinoma, transcriptional regulation, cancer progression(+);cell proliferation(+);cell migration(+);colony formation(+);cell metastasis(+); Hepatocellular carcinoma, ceRNA(miR-6509-5p), cell proliferation(+);cell invasion(+);cell migration(+);apoptosis process(-); PMID 32518528, 33150667, 33663502, 31853782
- WIPF1 (WAS/WASL interacting protein family member 1): Non-small cell lung cancer, cell proliferation(+);cell migration(+); PMID 32099396
- E2F7 (E2F transcription factor 7): Lung adenocarcinoma, ceRNA(miR-26a-5p), cell motility(+);epithelial to mesenchymal transition(+); Lung adenocarcinoma, ceRNA(miR-26a-5p), cell metastasis(+);cell proliferation(+);cell invasion(+);epithelial to mesenchymal transition(+);cell cycle(+); PMID 30257360, 32518528
- STYX (serine/threonine/tyrosine interacting protein): Cervical cancer, ceRNA(miR-485-3p), cell proliferation(+);apoptosis process(-);radioresistance(+);cell growth(+); PMID 32884447
- SERPINH1 (serpin family H member 1): Hepatocellular carcinoma, ceRNA(miR-139-5p), cancer progression(+); Hepatocellular carcinoma, ceRNA(miR-139-5p), cell proliferation(+);cell cycle(+); PMID 32518528, 31258024
- MAPK6 (mitogen-activated protein kinase 6): Breast cancer, ceRNA(miR-26a-5p), cell proliferation(+);cell invasion(+);cell migration(+); PMID 30522015
- MMP2 (matrix metallopeptidase 2): Non-small cell lung cancer, cell proliferation(+);cell migration(+); PMID 32099396
- E2F8 (E2F transcription factor 8): Cholangiocarcinoma, cell cycle(+);cell proliferation(+);angiogenesis(+); PMID 32226515
- LMO3 (LIM domain only 3): Malignant glioma, ceRNA(miR-543), cell proliferation(+);cell invasion(+);cell migration(+);apoptosis process(-); PMID 32613482
- BCL2L11 (BCL2 like 11): Ischaemic stroke, ceRNA(miR-181c-5p), apoptosis process(-); PMID 31334597
- ZEB1 (zinc finger E-box binding homeobox 1): Gastric cancer, ceRNA(miR-101-3p), cell proliferation(+);epithelial to mesenchymal transition(+); Hepatocellular carcinoma, ceRNA(miR-101-3p), epithelial to mesenchymal transition(+);cancer progression(+); Gastric cancer, ceRNA(miR-101-3p), cell migration(+); Colorectal cancer, epithelial to mesenchymal transition(+); PMID 28683446, 32518528, 30662328
- MMP9 (matrix metallopeptidase 9): Non-small cell lung cancer, cell proliferation(+);cell migration(+); PMID 32099396
- BMPR1B (bone morphogenetic protein receptor type 1B): Triple-negative breast cancer, ceRNA(miR-125b-5p), cell proliferation(-);cell migration(-);apoptosis process(+); PMID 34026654
- LAMC1 (laminin subunit gamma 1): Breast cancer, ceRNA(miR-543), cell proliferation(+);apoptosis process(-);cell cycle(-);cell invasion(+);cell migration(+);cancer progression(+);epithelial to mesenchymal transition(+); PMID 33782812
- Snail1/2: Urinary bladder cancer, ceRNA(miR-125b), epithelial to mesenchymal transition(+);; PMID 32518528
- VASP (vasodilator stimulated phosphoprotein): Breast cancer, ceRNA(miR-26a), cell proliferation(+);cell migration(+); Breast cancer, ceRNA(miR-26a), cell invasion(+);cell proliferation(+);cell migration(+); PMID 31387807
- NUAK1 (NUAK family kinase 1): Urinary bladder cancer, ceRNA(miR-125b), cell migration(+);cell invasion(+); PMID 30168179, 32518528
- RSF1 (remodeling and spacing factor 1): Lung cancer, ceRNA(miR-490-3p), cell proliferation(+);apoptosis process(-); Non-small cell lung cancer, ceRNA(miR-490-3p), cell proliferation(+);apoptosis process(-); PMID 32518528, 32202941
- MYC (MYC proto-oncogene, bHLH transcription factor): Hepatocellular carcinoma, ceRNA(let-7c-5p), cell proliferation(+);cancer progression(+); Hepatocellular carcinoma, ceRNA(let-7c-5p), cell proliferation(+); PMID 32518528, 31563323
- E2F5 (E2F transcription factor 5): Colorectal cancer, ceRNA(miR-181a-5p), cell proliferation(+); Colorectal cancer, ceRNA(miR-181a-5p), cancer progression(+);cell proliferation(+);cell migration(+);cell invasion(+);tumor growth(+);apoptosis process(-); PMID 32518528, 30666158
- VPS45 (vacuolar protein sorting 45 homolog): Non-small cell lung cancer, ceRNA(miR-485-3p), cell growth(+);cell migration(+);cell invasion(+);cancer progression(+); PMID 32590190

Negatively regulated targets (11):
- miR-101-3p: Rectal adenocarcinoma, cell growth(+);cell invasion(+);WNT/beta-catenin signaling pathway(+);cell proliferation(+); Malignant glioma, cell proliferation(+);cell migration(+);epithelial to mesenchymal transition(+);apoptosis process(-); Cholangiocarcinoma, sponge, cell cycle(+);cell proliferation(+);angiogenesis(+); PMID 31533634, 32518528, 32226515
- Caspase3: Malignant glioma, apoptosis process(+);cell autophagy(+); Non-small cell lung cancer, cell proliferation(+);apoptosis process(-); PMID 32518528, 32202941
- miR-186-5p: Esophagus squamous cell carcinoma, cell proliferation(+);cell migration(+);cell invasion(+); PMID 31853782
- miR-181a-5p: Colorectal cancer, sponge, cell proliferation(+); PMID 30666158
- MIR4465 (microRNA 4465): Ovarian clear cell carcinoma, sponge, cell proliferation(+);cell growth(+);cell invasion(+);cell migration(+); PMID 31119871
- UPF1 (UPF1 RNA helicase and ATPase): Colorectal cancer, TGF-beta/SMAD signaling pathway(+); PMID 32518528, 30662328
- miR-146-a: Lung cancer, sponse, cell proliferation;cell invasion;cell metastasis;apoptosis process; PMID 30417217
- miR-26b-5p: Gallbladder cancer, sponge, apoptosis process(-);cell growth(+);epithelial to mesenchymal transition(+); PMID 32744686
- BAX (BCL2 associated X, apoptosis regulator): Non-small cell lung cancer, cell proliferation(+);apoptosis process(-); PMID 32202941
- CDKN1B (cyclin dependent kinase inhibitor 1B): Gastric cancer, histone modification, cell proliferation(+);epithelial to mesenchymal transition(+); PMID 28683446
- MIR15A (microRNA 15a): Wilms' tumor, cell proliferation(+);apoptosis process(-); Wilms' tumor, sponge, cell proliferation(+);cell migration(+);cell invasion(+);apoptosis process(-);WNT/beta-catenin signaling pathway(+);JAK/STAT signaling pathway(+); PMID 31257923

Targets reported both ways (3):
- CDKN1A (cyclin dependent kinase inhibitor 1A): Gastric cancer, epigenetic regulation, cancer progression(+); Colorectal cancer, histone modification, cell growth(+); Malignant glioma, cell proliferation(+); Gastric cancer, transcriptional regulation, cancer progression(+); PMID 30031062, 30157475, 29579705, 32518528
- ETS1 (ETS proto-oncogene 1, transcription factor): Non-small cell lung cancer, ceRNA(miR-944;miR-181d-5p), tumorigenesis(+); Colorectal cancer, cell viability(-);cell proliferation(-); Non-small cell lung cancer, ceRNA(miR-944), cell proliferation(+);cell migration(+);; Non-small cell lung cancer, ceRNA(miR-181d-5p), cell proliferation(+);cell migration(+);; Colorectal cancer, cell proliferation(+);cell migration(+);cell invasion(+);apoptosis process(-);PI3K/AKT/mTOR signaling pathway(+); PMID 32099396, 31322251
- EZH2 (enhancer of zeste 2 polycomb repressive complex 2 subunit): Gastric cancer, interact with protein, cell proliferation(+);epithelial to mesenchymal transition(+); Colorectal cancer, interact with protein, cell growth(+); Oesophageal squamous cell carcinoma, ceRNA(miR-101-3p), tumorigenesis(+); Ovarian clear cell carcinoma, ceRNA(miR-4465), cell proliferation(+);cell migration(+); PMID 28683446, 30031062, 30157475, 34766670, 31119871

Targets, other relation (5):
- SNAI2 (snail family transcriptional repressor 2): Urinary bladder cancer, interact with protein, epithelial to mesenchymal transition(+); PMID 30168179
- CDYL (chromodomain Y like): Lung cancer, ceRNA(miR-101-3p), cell growth(+);cell invasion(+); PMID 32518528
- SNAI1 (snail family transcriptional repressor 1): Urinary bladder cancer, interact with protein, epithelial to mesenchymal transition(+); PMID 30168179
- ATF3 (activating transcription factor 3): Malignant glioma, apoptosis process(+);cell autophagy(+); PMID 32518528
- MIR760 (microRNA 760): Colorectal cancer, cancer progression(+); PMID 32518528
